Organism: Homo sapiens
Source: Harmonizome dataset GO Biological Process Annotations
Set type: biological process
Association: gene-biological process associations from curated gene annotations
Measurement: association by literature curation

Genes (21):
- ARHGEF2 (Rho/Rac guanine nucleotide exchange factor 2)
- CDK5RAP2 (CDK5 regulatory subunit associated protein 2)
- CENPA (centromere protein A)
- DYNLT1 (dynein light chain Tctex-type 1)
- ESPL1 (extra spindle pole bodies like 1, separase)
- EYA1 (EYA transcriptional coactivator and phosphatase 1)
- FGF10 (fibroblast growth factor 10)
- GPSM2 (G protein signaling modulator 2)
- HTT (huntingtin)
- INSC (INSC spindle orientation adaptor protein)
- NDC80 (NDC80 kinetochore complex component)
- NDE1 (nudE neurodevelopment protein 1)
- NDEL1 (nudE neurodevelopment protein 1 like 1)
- NUMA1 (nuclear mitotic apparatus protein 1)
- NUSAP1 (nucleolar and spindle associated protein 1)
- PAFAH1B1 (platelet activating factor acetylhydrolase 1b regulatory subunit 1)
- PAX6 (paired box 6)
- SPDL1 (spindle apparatus coiled-coil protein 1)
- SPRY1 (sprouty RTK signaling antagonist 1)
- SPRY2 (sprouty RTK signaling antagonist 2)
- ZW10 (zw10 kinetochore protein)

Gene set: establishment of mitotic spindle localization
The cell cycle process in which the directed movement of the mitotic spindle to a specific location in the cell occurs. (Gene Ontology, GO_0040001)
Link: http://amigo.geneontology.org/amigo/term/GO:0040001
